GO term: monosaccharide binding
Species: Drosophila melanogaster
Database: Gene Ontology annotations
Description: Binding to a monosaccharide. Monosaccharides are the simplest carbohydrates; they are polyhydroxy aldehydes H[CH(OH)]nC(=O)H or polyhydroxy ketones H[CHOH]nC(=O)[CHOH]mH with three or more carbon atoms. They form the constitutional repeating units of oligo- and polysaccharides.
Identifier: GO:0048029
Parent terms: is a carbohydrate binding; is a small molecule binding
Child terms with annotated genes: galactose binding (14); D-glucose binding (5); D-mannose binding (5); L-ascorbic acid binding (26); rhamnose binding (1); fucose binding (2)
Aspect: molecular function
Evidence codes: IBA biological aspect of ancestor

Genes annotated directly (1):
- Pgi (Phosphoglucose isomerase): enables, IBA

Further genes annotated to more specific terms (51):
Acp29AB, CG11828, CG13321, CG15539, CG15864, CG18231, CG18233, CG18234, CG18749, CG31013, CG31016, CG31524, CG32199, CG32201, CG34345, CG4174, CG43055, CG5510, CG9698, ergic53, Fuca, Glut3, Hex-A, Hex-C, Hex-t1,
Hex-t2, Hph, lectin-21Ca, lectin-22C, lectin-24A, lectin-24Db, lectin-28C, lectin-29Ca, lectin-30A, lectin-33A, lectin-37Da, lectin-37Db, lectin-46Ca, lectin-46Cb, Lectin-galC1, Lerp, PH4alphaEFB, PH4alphaMP, PH4alphaNE1, PH4alphaNE2, PH4alphaNE3, PH4alphaPV, PH4alphaSG1, PH4alphaSG2, Plod,
sud1
